GO term: actin-mediated cell contraction
Species: Homo sapiens
Database: Gene Ontology annotations
Description: The actin filament-based process in which cytoplasmic actin filaments slide past one another resulting in contraction of all or part of the cell body.
Identifier: GO:0070252
Parent terms: is a actin filament-based movement
Child terms with annotated genes: apical constriction (2); actin-myosin filament sliding (17); cytoplasmic actin-based contraction involved in cell motility (3); cardiac muscle cell contraction (50); myofibroblast contraction (2)
Aspect: biological process
Evidence codes: IDA direct assay; IEA electronic annotation; ISS sequence or structural similarity

Genes annotated directly (3):
- EMP2 (epithelial membrane protein 2): involved in, IDA PMID:18469192; IDA PMID:22728127
- PDPN (podoplanin): involved in, ISS
- PARVA (parvin alpha): involved in, ISS; IEA

Further genes annotated to more specific terms (73):
- ACTC1 (actin alpha cardiac muscle 1)
- ANK2 (ankyrin 2)
- ATP1A1 (ATPase Na+/K+ transporting subunit alpha 1)
- CACNA1C (calcium voltage-gated channel subunit alpha1 C)
- CACNA1D (calcium voltage-gated channel subunit alpha1 D)
- CACNA1G (calcium voltage-gated channel subunit alpha1 G)
- CACNA2D1 (calcium voltage-gated channel auxiliary subunit alpha2delta 1)
- CACNB2 (calcium voltage-gated channel auxiliary subunit beta 2)
- CAMK2D (calcium/calmodulin dependent protein kinase II delta)
- CAV3 (caveolin 3)
- CCDC88C (coiled-coil and HOOK domain protein 88C)
- DLG1 (discs large MAGUK scaffold protein 1)
- EPDR1 (ependymin related 1)
- FGF12 (fibroblast growth factor 12)
- GJA1 (gap junction protein alpha 1)
- GJC1 (gap junction protein gamma 1)
- GPD1L (glycerol-3-phosphate dehydrogenase 1 like)
- GSN (gelsolin)
- KCNA5 (potassium voltage-gated channel subfamily A member 5)
- KCND3 (potassium voltage-gated channel subfamily D member 3)
- KCNE1 (potassium voltage-gated channel subfamily E regulatory subunit 1)
- KCNE2 (potassium voltage-gated channel subfamily E regulatory subunit 2)
- KCNE3 (potassium voltage-gated channel subfamily E regulatory subunit 3)
- KCNE4 (potassium voltage-gated channel subfamily E regulatory subunit 4)
- KCNE5 (potassium voltage-gated channel subfamily E regulatory subunit 5)
- KCNH2 (potassium voltage-gated channel subfamily H member 2)
- KCNJ2 (potassium inwardly rectifying channel subfamily J member 2)
- KCNJ3 (potassium inwardly rectifying channel subfamily J member 3)
- KCNJ5 (potassium inwardly rectifying channel subfamily J member 5)
- KCNJ8 (potassium inwardly rectifying channel subfamily J member 8)
- KCNN2 (potassium calcium-activated channel subfamily N member 2)
- KCNQ1 (potassium voltage-gated channel subfamily Q member 1)
- LIMCH1 (LIM and calponin homology domains 1)
- LUZP1 (leucine zipper protein 1)
- MYH2 (myosin heavy chain 2)
- MYH3 (myosin heavy chain 3)
- MYH4 (myosin heavy chain 4)
- MYH6 (myosin heavy chain 6)
- MYH7 (myosin heavy chain 7)
- MYH8 (myosin heavy chain 8)
- MYL1 (myosin light chain 1)
- MYL11 (myosin light chain 11)
- MYL6 (myosin light chain 6)
- MYL6B (myosin light chain 6B)
- NEDD4L (NEDD4 like E3 ubiquitin protein ligase)
- PIK3CA (phosphatidylinositol-4,5-bisphosphate 3-kinase catalytic subunit alpha)
- PKP2 (plakophilin 2)
- QKI (QKI, KH domain containing RNA binding)
- RYR2 (ryanodine receptor 2)
- SCN10A (sodium voltage-gated channel alpha subunit 10)
- SCN11A (sodium voltage-gated channel alpha subunit 11)
- SCN1A (sodium voltage-gated channel alpha subunit 1)
- SCN1B (sodium voltage-gated channel beta subunit 1)
- SCN2A (sodium voltage-gated channel alpha subunit 2)
- SCN2B (sodium voltage-gated channel beta subunit 2)
- SCN3A (sodium voltage-gated channel alpha subunit 3)
- SCN3B (sodium voltage-gated channel beta subunit 3)
- SCN4A (sodium voltage-gated channel alpha subunit 4)
- SCN4B (sodium voltage-gated channel beta subunit 4)
- SCN5A (sodium voltage-gated channel alpha subunit 5)
- SCN7A (sodium voltage-gated channel alpha subunit 7)
- SCN8A (sodium voltage-gated channel alpha subunit 8)
- SCN9A (sodium voltage-gated channel alpha subunit 9)
- SHTN1 (shootin 1)
- SLC9A1 (solute carrier family 9 member A1)
- SNTA1 (syntrophin alpha 1)
- TCAP (titin-cap)
- TNNC1 (troponin C1, slow skeletal and cardiac type)
- TNNI3 (troponin I3, cardiac type)
- TNNT2 (troponin T2, cardiac type)
- TPM1 (tropomyosin 1)
- TTN (titin)
- VIL1 (villin 1)
